NEIL1
Homo sapiens, miEAA, NPInter mature

microRNAs (15):
hsa-miR-103a-2-5p, hsa-miR-138-2-3p, hsa-miR-188-3p, hsa-miR-204-3p, hsa-miR-21-3p, hsa-miR-212-5p, hsa-miR-221-3p, hsa-miR-328-3p, hsa-miR-331-3p, hsa-miR-370-3p, hsa-miR-491-3p, hsa-miR-503-3p, hsa-miR-590-3p, hsa-miR-6866-3p, hsa-miR-6893-3p
